Organism: Mus musculus
Source: Gene Ontology annotations
Aspect: molecular function
Evidence codes: IDA direct assay; ISO sequence orthology

Genes annotated directly (3):
- Dgkh (diacylglycerol kinase, eta): enables, ISO
- Samd11: enables, IDA PMID:16539743
- L3mbtl1 (L3MBTL1 histone methyl-lysine binding protein): enables, ISO

GO term: SAM domain binding
Binding to a SAM (Sterile Alpha Motif) domain, which is a 70-amino acid protein sequence that participates in protein-protein, protein-lipid, and protein-RNA interactions and is conserved from lower to higher eukaryotes.
Identifier: GO:0032093
Synonyms: Sterile Alpha Motif domain binding
Parent terms: is a protein domain specific binding
